Organism: Danio rerio
Source: Alliance of Genome Resources disease annotations
Evidence codes: IEA electronic annotation

Associated genes (6):
- vegfab (vascular endothelial growth factor Ab): marker via orthology, IEA based on VEGFA (Hsa)
- bglap (bone gamma-carboxyglutamate protein): marker via orthology, IEA based on BGLAP (Hsa)
- nf1a (neurofibromin 1a): implicated via orthology, IEA based on IRA1 (Sce), IRA2 (Sce), NF1 (Hsa), Nf1 (Dme), Nf1 (Mmu)
- nf1b (neurofibromin 1b): implicated via orthology, IEA based on NF1 (Hsa), Nf1 (Dme), Nf1 (Mmu)
- vegfaa (vascular endothelial growth factor Aa): marker via orthology, IEA based on VEGFA (Hsa)
- bglapl (bone gamma-carboxyglutamate (gla) protein, like): marker via orthology, IEA based on BGLAP (Hsa)

Disease: neurofibromatosis 1
A neurofibromatosis characterized by multiple cafe-au-lait macules, skin fold freckling, neurofibromas, optic gliomas, Lisch nodules or choroidal abnormalities in the eye, or a specific bone abnormality that has material basis in the NF1 gene on chromosome 17q11.2. Bone abnormalities include a distinctive osseous lesion such as sphenoid dysplasia, anterolateral bowing of the tibia, or pseudarthrosis of a long bone.
Identifier: DOID:0111253
Synonyms: molluscum fibrosum; neurofibromatoses type I; neurofibromatosis I; neurofibromatosis type 1; neurofibromatosis type I; NF1
Parent terms: is a neurofibromatosis
Child terms with annotated genes: spinal neurofibromatosis (2)
